# Carbonate Dehydratase Activity (GO:0004089)

Organism: Homo sapiens
Source: Enrichr library GO Molecular Function 2026
Set type: genes annotated to a Gene Ontology molecular function
Resource: http://www.geneontology.org/

Genes (14):
- CA1 (carbonic anhydrase 1)
- CA11 (carbonic anhydrase 11 (inactive))
- CA12 (carbonic anhydrase 12)
- CA13 (carbonic anhydrase 13)
- CA14 (carbonic anhydrase 14)
- CA2 (carbonic anhydrase 2)
- CA3 (carbonic anhydrase 3)
- CA4 (carbonic anhydrase 4)
- CA5A (carbonic anhydrase 5A)
- CA5B (carbonic anhydrase 5B)
- CA6 (carbonic anhydrase 6)
- CA7 (carbonic anhydrase 7)
- CA8 (carbonic anhydrase 8 (inactive))
- CA9 (carbonic anhydrase 9)
